# regulation of organ growth

Organism: Homo sapiens
Source: Harmonizome dataset GO Biological Process Annotations 2015
Set type: biological process

Any process that modulates the frequency, rate or extent of growth of an organ of an organism. (Gene Ontology, GO_0046620)

Genes (73):
- ACACB (acetyl-CoA carboxylase beta)
- ADRB1 (adrenoceptor beta 1)
- AGT (angiotensinogen)
- AKAP6 (A-kinase anchoring protein 6)
- ANKRD26 (ankyrin repeat domain 26)
- ARX (aristaless related homeobox)
- BASP1 (brain abundant membrane attached signal protein 1)
- BCL2L11 (BCL2 like 11)
- BMP10 (bone morphogenetic protein 10)
- CACNA1C (calcium voltage-gated channel subunit alpha1 C)
- CACNA2D2 (calcium voltage-gated channel auxiliary subunit alpha2delta 2)
- CARM1 (coactivator associated arginine methyltransferase 1)
- CAV3 (caveolin 3)
- CCNB1 (cyclin B1)
- CDK1 (cyclin dependent kinase 1)
- COL14A1 (collagen type XIV alpha 1 chain)
- DUSP6 (dual specificity phosphatase 6)
- ERBB4 (erb-b2 receptor tyrosine kinase 4)
- FGF2 (fibroblast growth factor 2)
- FGF20 (fibroblast growth factor 20)
- FGF8 (fibroblast growth factor 8)
- FGF9 (fibroblast growth factor 9)
- FGFR1 (fibroblast growth factor receptor 1)
- FGFR2 (fibroblast growth factor receptor 2)
- FLVCR1 (FLVCR choline and heme transporter 1)
- FOXC1 (forkhead box C1)
- FOXC2 (forkhead box C2)
- FXN (frataxin)
- GATA4 (GATA binding protein 4)
- GATA6 (GATA binding protein 6)
- GJA1 (gap junction protein alpha 1)
- GSK3A (glycogen synthase kinase 3 alpha)
- HDAC2 (histone deacetylase 2)
- HEY2 (hes related family bHLH transcription factor with YRPW motif 2)
- HLX (H2.0 like homeobox)
- IL7 (interleukin 7)
- LATS2 (large tumor suppressor kinase 2)
- MAEL (maelstrom spermatogenic transposon silencer)
- MEF2C (myocyte enhancer factor 2C)
- MEN1 (menin 1)
- MYH6 (myosin heavy chain 6)
- NKX2-5 (NK2 homeobox 5)
- NOG (noggin)
- NOTCH1 (notch receptor 1)
- PI16 (peptidase inhibitor 16)
- POR (cytochrome p450 oxidoreductase)
- PROX1 (prospero homeobox 1)
- PTEN (phosphatase and tensin homolog)
- PTK2 (protein tyrosine kinase 2)
- RAG2 (recombination activating 2)
- RBP4 (retinol binding protein 4)
- RBPJ (recombination signal binding protein for immunoglobulin kappa J region)
- SASH3 (SAM and SH3 domain containing 3)
- SAV1 (salvador family WW domain containing protein 1)
- SERP1 (stress associated endoplasmic reticulum protein 1)
- SLC6A4 (solute carrier family 6 member 4)
- SOD1 (superoxide dismutase 1)
- STK3 (serine/threonine kinase 3)
- STK4 (serine/threonine kinase 4)
- STRA8 (stimulated by retinoic acid 8)
- TBX2 (T-box transcription factor 2)
- TBX20 (T-box transcription factor 20)
- TBX5 (T-box transcription factor 5)
- TCF7L2 (transcription factor 7 like 2)
- TGFBR2 (transforming growth factor beta receptor 2)
- TP73 (tumor protein p73)
- WNT2 (Wnt family member 2)
- WT1 (WT1 transcription factor)
- WWC1 (WW and C2 domain containing 1)
- WWC2 (WW and C2 domain containing 2)
- WWC3 (WWC family member 3)
- YAP1 (Yes1 associated transcriptional regulator)
- YBX3 (Y-box binding protein 3)

Link: http://amigo.geneontology.org/amigo/term/GO:0046620
